Organism: Homo sapiens
Source: DSigDB
Evidence: PubChem bioassay activity

Targets (2):
- CYP3A4 (cytochrome P450 family 3 subfamily A member 4): Potency 10.0 uM
- TDP1 (tyrosyl-DNA phosphodiesterase 1): Potency 7.3078 uM

Compound: 3,7-Dimethoxyflavone
